# NONHSAG018168

Organism: Homo sapiens
Source: miEAA, NPInter mature

microRNAs (8):
hsa-miR-3139, hsa-miR-330-3p, hsa-miR-3184-3p, hsa-miR-744-3p, hsa-miR-28-3p, hsa-miR-296-3p, hsa-miR-326, hsa-miR-708-3p
